Organism: Mus musculus
Source: PTMsigDB
Category: kinase substrate sites curated by PhosphoSitePlus

Substrates and sites (6):
- Tpt1 (tumor protein, translationally-controlled 1): S64; S46
- Cdk5rap2 (CDK5 regulatory subunit associated protein 2): S608
- Ripk3 (receptor-interacting serine-threonine kinase 3): S369
- Celsr1 (cadherin, EGF LAG seven-pass G-type receptor 1): S2741; S2752; T2750
- Hsf1 (heat shock factor 1): S415
- Irs2 (insulin receptor substrate 2): S1098; S556

Kinase: PLK1/Plk1
